Relations of Homo sapiens TCF7L1 in MSigDB transcription factor motif sets, through Pathway Commons

TCF7L1 has its expression controlled by CEBPA; FOXA1; GATA1; GATA2; GCM1; GTF2A1; GTF2A2; HOXA9; LEF1; MAZ; MEIS1; POU2F1; ZNF384.